GO term: octopamine receptor activity
Species: Drosophila melanogaster
Database: Gene Ontology annotations
Description: Combining with the biogenic amine octopamine to initiate a change in cell activity. Octopamine is found in both vertebrates and invertebrates and can have properties both of a hormone and a neurotransmitter and acts as an adrenergic agonist.
Identifier: GO:0004989
Parent terms: is a G protein-coupled amine receptor activity
Aspect: molecular function
Evidence codes: IBA biological aspect of ancestor; IDA direct assay; IEA electronic annotation; ISS sequence or structural similarity

Genes annotated directly (7):
- CG12290 (uncharacterized protein): enables, IBA
- Oamb (Octopamine receptor in mushroom bodies): enables, IDA PMID:15816867; IDA PMID:9570796; IBA
- Oct-TyrR (Octopamine-Tyramine receptor): enables, IEA
- Octalpha2R (alpha2-adrenergic-like octopamine receptor): enables, IDA PMID:28942992
- Octbeta1R (Octopamine beta1 receptor): enables, IDA PMID:15816867; IDA PMID:15998303; IBA
- Octbeta2R (Octopamine beta2 receptor): enables, IDA PMID:15998303; IBA; IEA; ISS PMID:15998303
- Octbeta3R (Octopamine beta3 receptor): enables, IDA PMID:15998303; IBA; ISS PMID:15998303
